abdominal 4 ventral multidendritic neuron v'td2
Drosophila melanogaster, Alliance of Genome Resources curated wild-type expression

Ventral multidendritic neuron v'td2 with its soma located in segment A4. It projects near the dorsomedial fascicle (Qian et al., 2018).

Identifier: FBbt:00002585
Parent terms: is a larval abdominal 4 neuron; is a larval abdominal ventral multidendritic neuron v'td2

Genes expressed here (2):
- Gr33a (Gustatory receptor 33a): (third instar larval stage, in situ reporter) PMID:29367405
- Gr89a (Gustatory receptor 89a): (third instar larval stage, in situ reporter) PMID:29367405
